# GCCAGCC

Organism: Homo sapiens
Source: miEAA, miRBase Seed family mature

microRNAs (1):
hsa-miR-3194-5p
